Set: TG(22:0/22:6(4Z,7Z,10Z,13Z,16Z,19Z)/20:4(5Z,8Z,11Z,14Z))
Species: Homo sapiens
Database: Harmonizome dataset HMDB Metabolites of Enzymes
Link: http://www.hmdb.ca/metabolites/HMDB46970
Set type: metabolite
Association: protein-metabolite associations by manual literature curation
Measurement: association by literature curation

Genes (34):
- CETP (cholesteryl ester transfer protein)
- LIPE (lipase E, hormone sensitive type)
- CPT1A (carnitine palmitoyltransferase 1A)
- APOA4 (apolipoprotein A4)
- APOB (apolipoprotein B)
- PNPLA4 (patatin like domain 4, phospholipase and triacylglycerol lipase)
- PNLIPRP2 (pancreatic lipase related protein 2 (gene/pseudogene))
- PNLIP (pancreatic lipase)
- MOGAT3 (monoacylglycerol O-acyltransferase 3)
- P4HB (prolyl 4-hydroxylase subunit beta)
- DGAT2 (diacylglycerol O-acyltransferase 2)
- CEL (carboxyl ester lipase)
- MGLL (monoglyceride lipase)
- MOGAT2 (monoacylglycerol O-acyltransferase 2)
- APOA5 (apolipoprotein A5)
- LIPG (lipase G, endothelial type)
- DGAT1 (diacylglycerol O-acyltransferase 1)
- LIPF (lipase F, gastric type)
- LIPC (lipase C, hepatic type)
- SLC27A1 (solute carrier family 27 member 1)
- LIPA (lipase A, lysosomal acid type)
- CPT2 (carnitine palmitoyltransferase 2)
- APOE (apolipoprotein E)
- MOGAT1 (monoacylglycerol O-acyltransferase 1)
- PNPLA3 (patatin like domain 3, 1-acylglycerol-3-phosphate O-acyltransferase)
- CPT1B (carnitine palmitoyltransferase 1B)
- LPL (lipoprotein lipase)
- PLB1 (phospholipase B1)
- APOC3 (apolipoprotein C3)
- APOA1 (apolipoprotein A1)
- CES1 (carboxylesterase 1)
- PNLIPRP1 (pancreatic lipase related protein 1)
- CD36 (CD36 molecule (CD36 blood group))
- MTTP (microsomal triglyceride transfer protein)
